GO term: response to hydrogen peroxide
Species: Saccharomyces cerevisiae S288C
Database: Gene Ontology annotations
Description: Any process that results in a change in state or activity of a cell or an organism (in terms of movement, secretion, enzyme production, gene expression, etc.) as a result of a hydrogen peroxide (H2O2) stimulus.
Identifier: GO:0042542
Parent terms: is a response to reactive oxygen species
Child terms with annotated genes: cellular response to hydrogen peroxide (7)
Aspect: biological process
Evidence codes: IBA biological aspect of ancestor; IMP mutant phenotype

Genes annotated directly (6):
- ZWF1 (glucose-6-phosphate dehydrogenase): involved in, IMP PMID:7586028; IMP PMID:9480895
- GSH1 (glutamate--cysteine ligase): involved in, IMP PMID:7615092
- WHI2 (Whi2p): involved in, IMP PMID:12090248
- HSP42 (heat shock protein HSP42): involved in, IBA
- CTA1 (catalase A): involved in, IBA
- CTT1 (catalase T): involved in, IBA

Further genes annotated to more specific terms (7):
DDR2, MSN2, MSN4, NCL1, RIM15, STE20, UBP2
